positive regulation of myoblast differentiation
Drosophila melanogaster, Gene Ontology annotations

Any process that activates or increases the frequency, rate or extent of myoblast differentiation. A myoblast is a mononucleate cell type that, by fusion with other myoblasts, gives rise to the myotubes that eventually develop into skeletal muscle fibers.

Identifier: GO:0045663
Synonyms: up regulation of myoblast differentiation; up-regulation of myoblast differentiation; upregulation of myoblast differentiation
Parent terms: is a positive regulation of cell differentiation; is a regulation of myoblast differentiation
Regulates: positively regulates myoblast differentiation
Aspect: biological process
Evidence codes: IBA biological aspect of ancestor

Genes annotated directly (1):
- nau (nautilus): involved in, IBA
